Organism: Rattus norvegicus
Source: Rat Genome Database disease ontology annotations
Evidence codes: ISO sequence orthology

Genes annotated directly (2):
- Cdh1 (cadherin 1): ISO from ClinVar PMID:25741868
- Fat2 (FAT atypical cadherin 2): ISO from OMIM; ISO from ClinVar PMID:25741868

Disease: spinocerebellar ataxia 45
An autosomal dominant cerebellar ataxia that has material basis in heterozygous mutation in the FAT2 gene on chromosome 5q33.
Identifier: DOID:0080287
Synonyms: FAT2-RELATED CONDITION; SCA45; spinocerebellar ataxia type 45
Parent terms: is a autosomal dominant cerebellar ataxia
